Set: hsa-miR-1295
Species: Homo sapiens
Database: Enrichr library TargetScan microRNA 2017
Set type: predicted targets of a microRNA
Resource: http://www.targetscan.org/

Genes (843):
NAP1L4, PRSS23, SOX11, AEN, PHLDA3, STK38L, ATP6V1D, PCARE, TAL2, CPTP, CCSER2, DLGAP2, ADAMTSL2, TIMM10B, CCKBR, ZNF419, AGPAT3, PAG1, DCAKD, LRP4, PIAS3, SUPT4H1, TNFSF8, BMP8A, STARD13,
VPS26C, GGA2, CCDC140, CEACAM1, ZFTA, HNRNPA3, STAT5B, SLITRK2, PCSK1, ACTN3, MSL2, BTBD1, NYAP2, GLG1, HCAR2, PRRX1, ZFP41, RIOX2, DAZ3, SLMAP, DNMT3A, CPD, TXNL4A, UPB1, CDK9,
THSD4, FDXACB1, SLC23A3, ESR2, TENM4, PLEKHA6, RPS23, ZNF2, RAB37, ASB13, ASPHD2, RNF144A, BCL2A1, EPHB1, ATP8A1, BTN2A1, SLC17A7, HNF4A, ATF7, ZNF263, MBD1, KIF11, MIR1915HG, TK2, MASP1,
TANGO6, PI4K2A, NKAPD1, SBF1, DCP2, TET2, SF3B3, ULK2, ROBO1, APOL6, TCOF1, RIPK4, ZNF772, RCOR1, SLC35F1, SDC2, MRE11, USP37, RAP1B, TXNDC15, SPAG9, GAL3ST1, ZNF506, ZMAT3, SYNRG,
SLC39A3, CCNJ, RAB3GAP1, CAMKK1, GCLM, STXBP5L, DBT, PMM1, TSPAN33, ZFYVE27, ESPN, CA5B, FECH, LIG3, ETFRF1, RC3H1, NUP50, ZNF213, NACC2, SHE, FGF5, HMOX1, ZNF208, BCL2L11, PAFAH1B1,
BAIAP2L1, PAX2, AAK1, TSPAN17, PARP16, GABRA4, FCER2, PLD4, FFAR4, AFG2A, ENO2, EBF3, SULT1C2, ZEB2, BRWD3, FCHSD1, FRMD4A, PTGIS, FCGR2B, TP53I11, DRG2, CFAP263, BCL10, KCNN1, MDM4,
ZFYVE26, PREB, CNBP, SRGAP1, UBE4A, AKAP17A, CNOT1, CHIC1, TMEM185A, SLC5A12, TRIM33, NPTX1, CSKMT, ITGAD, PKHD1, CLIP2, POPDC1, BHLHE40, DAZ4, SDHC, KLF11, MCTS1, ARNT2, NFIB, JMY,
DNAJC16, VAT1, RAB3IP, SANBR, PNRC2, SLC7A6, CCDC97, ITGA6, GNAZ, GLOD5, CPEB2, MAP3K21, TBC1D25, ADRB3, SHISA6, GMIP, GNG12, RBM15B, PLEKHG7, TCEAL5, COA7, RAPGEF2, PCDHA9, BSN, LSM5,
DEPDC1, CEBPE, MXD4, PHAX, SH2D4A, DEFB132, QTRT2, DNAJC24, VGLL3, SCAI, CERS6, MEFV, LIX1, RAP1GDS1, KLF13, FAM20A, BABAM1, VPS37C, CRAMP1, ARHGEF7, STX3, PHGR1, TFCP2L1, IGF2, RBMS3,
AMIGO3, SLC28A3, PCGF5, NPNT, S100A7A, CYB5R2, IRAK1, PTP4A1, DOCK3, SAP18, UNC13D, RPTOR, DPM2, DPM1, TRNAU1AP, CAPN14, PI15, LGALS8, DEDD2, SLC30A2, RAX, GRIN2A, RAB2B, SLC35D1, PWWP2A,
NTRK2, BACH1, TEAD2, C19orf12, ARHGAP35, INKA2, HCCS, FBXO3, GGCX, SIN3A, MMACHC, WASF2, GALNT1, ABITRAM, STEAP2, FUS, SMPD1, ZNF780B, ADGRE2, KAZN, SOX6, SMARCC2, TENT5A, HCAR3, TMEM179,
HSD11B2, FOXP2, MPP3, FAM131B, AP4S1, SPIRE2, PDPK1, NDUFS2, TMED10, SLC12A9, PSD3, PPFIA1, STBD1, CORIN, TRPM6, BMF, FBXO36, TMEM154, SH3PXD2A, NTNG1, SH3BGRL, SCRN3, CENPP, B3GAT1, UNC5D,
ZNF555, EGR3, ENPP1, NAV1, ANKFY1, GPC6, FAS, SMARCC1, PTPRT, RAB21, LRPAP1, DAZ2, SEPHS1, IGF1, MCPH1, DIAPH1, DAZL, GJC1, NPAS2, ACVR2B, TMTC3, SLC5A3, SSR3, MOB3A, NFAT5,
UGGT1, PBRM1, MYO19, CRTC3, MMP15, ZNF696, SLC29A3, CD37, ZBTB8A, PPIE, NDRG3, CREB3L2, PMP2, EPB41, ATP5IF1, TOR1AIP2, CXorf38, VSIG1, HHLA2, DUSP3, SCCPDH, ZKSCAN3, RIMKLA, ELMOD3, RNF166,
FBXO32, SENP5, TMEM33, ATG5, SRPRA, BRD3, EFNA5, C3orf70, CDC50A, C1QL4, STK40, RNASEH1, MAGT1, IL17RD, CLYBL, ABCG2, IGSF3, USP6, SLC38A12, AWAT2, MCFD2, OR51E1, PITPNA, UBR5, PRP4K,
ELP5, EPOP, ERMAP, PDGFC, ZMYM2, IFI6, ETV1, RBM22, EPG5, GOSR2, RNF213, ARHGEF6, POLH, TFF1, PLEKHA8, PHOX2B, ARSJ, MAVS, ADAMDEC1, SNPH, SRGAP2, AGPAT5, SNRNP48, PIGN, FAM193B,
NCAPH2, AIDA, GATA3, USP51, CD84, RRAGD, RBM41, TRMT10B, MED29, PARP9, EPHA3, MRTFA, STIM1, PGAM5, AMPD3, HSPB8, RAB28, TRMT5, PRMT2, GNAS, OXSR1, XPNPEP2, CEP63, C10orf67, UNG,
PSTPIP2, PITPNM3, FBXO45, REG3A, KCNA6, PGRMC1, GPR55, TSC22D3, CYP19A1, CBX5, SLC35D4, GALNT7, XK, OR6A2, KRT77, PHF19, PDZD2, SERBP1, MON1B, UCHL5, ADARB1, CDH6, STRIP2, ENPEP, GDAP2,
SEC14L5, PHF24, DERL3, EIF2AK1, PCMTD1, DPY19L3, MOCS1, LPCAT2, RNF125, SEPTIN8, PRLR, PRKRA, SLAMF8, SOX7, SYNJ2BP, MSL3, ZNF84, DENND5B, ORMDL3, MDM2, ADGRL1, NOTCH3, TNFAIP1, STXBP4, MDFI,
POLI, SLC4A4, NMNAT1, FTSJ3, DAZ1, LAX1, SIM2, ABCB8, ZNF629, DGAT2, EN2, RNMT, MCHR2, EZH1, ADCY1, TMEM63C, CBX6, SYCP2, FAM199X, MALT1, PDE7B, BAZ2B, MRI1, CHSY1, NICN1,
ANK2, FBXO40, MKX, BLMH, TNS1, NXPH4, TRIM62, CASC3, DCAF8, DTHD1, CHRNA3, CTC1, MAP3K13, E2F6, SH3TC2, WFDC1, ATG16L1, PLCXD1, SV2B, AP2M1, ZBTB32, GNPNAT1, NDST1, MED11, GJB7,
TNFSF4, RAB39B, DSEL, URB1, MME, MPPED2, SERPINF2, ITPRIPL2, BAP1, PDE11A, GART, UPP2, ZNF773, FLVCR2, GABRA1, GAB3, VTI1A, GABPA, LIM2, LRRC58, CERT1, RER1, INPP5B, SPNS1, SLAMF7,
MMP19, UHMK1, LOX, NRARP, NPHP3, ATP6V1E1, SLC39A14, GPR62, NDN, UFD1, MOSPD1, C3orf62, ABCD2, EIF2B3, SLC7A8, SLC7A5, ANK1, NUP133, FLT1, AIFM2, TEX261, VXN, DNAJC5, ELK4, RGS9BP,
TREML4, CWF19L1, ARFIP2, SLC25A43, LY6K, PRC1, VAPB, SLC39A13, TRIM35, LINC02693, FAIM2, PRPS2, MTERF1, PAQR5, C1QA, TRIB3, SLC25A44, KLC1, CHMP2B, SFRP5, GAREM2, CYP51A1, MFAP3, MAPK9, GPR26,
VCAM1, KCTD7, FCHO2, GLMP, PGR, TMEM52, GLYCTK, KIF1B, OSMR, FAM167A, CRTC2, WHAMM, GTF3C5, PAN3, NLRP1, PAIP2B, BCAN, TRMT1L, ZDHHC20, WDR87, KDM1B, ENSA, PDE8B, GNPDA1, POGLUT3,
MYF6, AP2A2, C1orf226, FOSB, CEMIP2, SEC14L3, HNF1A, HS6ST3, STX17, NOC3L, SENP8, TRIM26, TMEM95, C18orf54, PGM3, DDN, FNDC3A, MCMBP, SPATA2L, ARTN, RELT, ATOH8, PPARA, NKX3-1, POLR1D,
RAB11FIP4, ZNF526, ABHD6, ELFN2, WDR48, GPC1, ZNF780A, SLC24A1, DENND11, RIOK3, TUBA8, DLL4, HOXC5, CNKSR3, RPS24, BACH2, SNX29, PWP1, NANOS1, PHC3, GBP4, SMARCD1, ZNF865, TERF1, NECTIN4,
EIF3J, TMED1, PACSIN1, MRPL30, PSD, ZNF587, ZNF398, ARL4C, IREB2, SERF2, DDHD1, SLIT1, PALS1, IFT46, AASDHPPT, PPP1R12B, ZNF488, SCRN1, USP32, C6orf132, AFAP1, NTRK3, TMBIM6, UVRAG, TMEM170B,
MATCAP1, SEC62, VMA21, QRICH1, ZBTB1, PIGR, CBS, HAPSTR1, PTPRN2, CFAP126, IL4R, MS4A7, EFNB3, DDX3Y, CENPH, GOLGA7B, LHX6, MYF5, TRAPPC6B, POLR1G, ACSS3, DCTN4, ZNF782, BAHD1, HDAC2,
LRRFIP2, COX11, SMPD3, CPLX1, TMEM94, ADAT2, LRIT3, YIF1B, THRB, SCARA5, FAT3, DUSP8, TMEM50B, CPN2, PDP2, SUB1, GJB2, SMYD5, IL6R, FMO2, LRTOMT, LPAR5, SEC23A, PDCD1LG2, ARRDC4,
WDR35, PHETA2, EPB41L4B, GLIS3, APBB2, ZBTB45, GDAP1, ZSCAN16, UMPS, MAGIX, ZC3H6, ASCL4, DYNC1LI2, CACNG4, ENC1, PRIMA1, JAKMIP3, BAG4, MFAP5, RAVER2, ICE2, CAPN10, ITGA9, CNGA2, BIRC5,
FCRL5, YKT6, EIF4EBP2, SOCS4, TBL1XR1, PHC1, MAP9, PHKG2, TRMT61A, FKBP5, MTRF1L, ZBTB40, SNX27, SWSAP1, ZNF747, ERCC4, C2CD2, H2AJ, TXNRD1, C8A, RNF144B, EPHA10, PIGM, TMEM182, PRICKLE2,
DUSP18, NXPH3, NF1, BCL2L15, TIGAR, SYT13, USP14, ZBED10P, JRK, FANCF, MEX3A, RAB3D, BDH2, GSAP, BACE1, VEPH1, MYO3B, KRT75, CD2BP2, BPNT1, CLCC1, OCLN, BTRC, HCN4, EML1,
PTAR1, MYLK4, BCL2L14, NRSN2, NOL9, EPHB2, LRRC18, SIGMAR1, SCN4A, HACD3, TMED5, PGAP1, PATE4, PABIR3, RELL1, RABIF, MXRA7, TRAFD1
